# Idiopathic Hypogonadotropic Hypogonadism

Organism: Homo sapiens
Source: Harmonizome dataset CTD Gene-Disease Associations
Set type: disease
Association: gene-disease associations by manual literature curation
Measurement: association by literature curation

Genes (7):
PROK2, TAC3, KISS1R, CHD7, FGFR1, NSMF, TACR3

Link: http://ctdbase.org/detail.go?type=disease&acc=MESH:C562785
